Group B Streptococcal Infection
Homo sapiens, Enrichr library DisGeNET

Set type: genes associated with a disease
Resource: https://www.disgenet.org

Genes (15):
PLA2G1B CADM1 OCLN MIR155 IL1B YWHAZ IL4 CXCL1 FTSJ1 LEP FTSJ3 CXCL2 COX8A PLB1 IL18
